Organism: Homo sapiens
Source: Harmonizome dataset GeneRIF Biological Term Annotations
Set type: biological term
Association: gene-biological term associations from literature-supported statements describing functions of genes
Measurement: association by literature curation

Genes (7):
- CLCN7 (Cl-/H+ antiporter 7)
- GOT1 (glutamic-oxaloacetic transaminase 1)
- LDHB (lactate dehydrogenase B)
- LDHC (lactate dehydrogenase C)
- LDHD (lactate dehydrogenase D)
- SAMD9 (sterile alpha motif domain containing 9)
- TNF (tumor necrosis factor)

Gene list: extraosseous
